Kluyveromyces marxianus: curated Gene Ontology annotations
Source: UniProt-GOA
Evidence codes: EXP inferred from experiment; ISS sequence or structural similarity

ATP hydrolysis activity (molecular function, GO:0016887)
- SSB1 (Ribosome-associated molecular chaperone SSB1): enables, ISS

NADH dehydrogenase (quinone) (non-electrogenic) activity (molecular function, GO:0050136)
- QOR (NADPH quinone oxidoreductase): enables, EXP PMID:14536026

NADPH dehydrogenase (quinone) activity (molecular function, GO:0008753)
- QOR: enables, EXP PMID:14536026

cytoplasm (cellular component, GO:0005737)
- SSB1: located in, ISS

nucleus (cellular component, GO:0005634)
- CSE4 (Histone H3-like centromeric protein CSE4): located in, ISS
